Organism: Aspergillus nidulans FGSC A4
Source: Gene Ontology annotations
Aspect: biological process
Evidence codes: IBA biological aspect of ancestor; IEA electronic annotation

Genes annotated directly (4):
- mia40: involved in, IBA; IEA
- ANIA_11041 (CHY zinc finger protein): involved in, IBA
- hsp60 (chaperone ATPase hsp60): involved in, IBA; IEA
- ANIA_05588 (i-AAA protease YME1): involved in, IEA

GO term: protein import into mitochondrial intermembrane space
The import of proteins from the cytosol across the outer mitochondrial membrane into the intermembrane space.
Identifier: GO:0045041
Synonyms: mitochondrial intermembrane space protein import; protein import into mitochondrial IMS; protein transport into mitochondrial IMS; protein transport into mitochondrial intermembrane space
Parent terms: is a mitochondrial protein import pathway
